Gene list: The phototransduction cascade
Species: Homo sapiens
Database: Harmonizome dataset Reactome Pathways 2014
Link: http://www.reactome.org/PathwayBrowser/#/R-HSA-2514856
Set type: pathway

Genes (31):
CALM1, CNGA1, CNGB1, FNTA, FNTB, GNAT1, GNB1, GNB5, GNGT1, GRK1, GUCA1A, GUCA1B, GUCA1C, GUCY2D, GUCY2F, METAP1, METAP2, NMT1, NMT2, PDE6A, PDE6B, PDE6G, PPEF1, PRKCA, PRKCQ,
RCVRN, RGS9, RGS9BP, RHO, SAG, SLC24A1
